Regulator: RCOR2 (REST corepressor 2)
Species: Homo sapiens
Database: RegNetwork

Targets (1):
- ARR3 (arrestin 3)
